# MutSalpha complex

Organism: Rattus norvegicus
Source: Gene Ontology annotations
Aspect: cellular component
Evidence codes: IBA biological aspect of ancestor; IEA electronic annotation; ISO sequence orthology; ISS sequence or structural similarity

A heterodimer involved in the recognition and repair of base-base and small insertion/deletion mismatches. In human the complex consists of two subunits, MSH2 and MSH6.

Genes annotated directly (2):
- Msh6 (mutS homolog 6): part of, IEA; ISO
- Msh2 (mutS homolog 2): part of, ISS; IBA; ISO

Identifier: GO:0032301
Synonyms: MSH2/MSH6 complex
Parent terms: is a mismatch repair complex; is a nuclear protein-containing complex
